Organism: Rattus norvegicus
Source: Gene Ontology annotations
Aspect: biological process
Evidence codes: IBA biological aspect of ancestor; ISO sequence orthology

Genes annotated directly (2):
- Ezh2 (enhancer of zeste 2 polycomb repressive complex 2 subunit): acts upstream of or within, ISO
- Nf2 (NF2, moesin-ezrin-radixin like (MERLIN) tumor suppressor): acts upstream of or within, ISO | involved in, IBA

Further genes annotated to more specific terms (151):
Abcc8, Actr3, Adcyap1, Arrb2, Ascl2, Aspa, Atf5, Atoh1, Atxn1, Bag1, Bin1, Bmp2, Bmp4, Cdkn2b, Cers2, Clcf1, Clcn2, Clec16a, Cntf, Cntfr, Csf1r, Ctnnb1, Cxcr4, Cysltr1, Cysltr2,
Daam2, Dab1, Dag1, Dicer1, Dll3, Dlx1, Dlx2, Drd3, Dusp10, E2f1, Egfr, Egr2, Enpp2, Etv5, F2, Fas, Fgf9, Fgfr3, Flt1, Gdpd2, Gfap, Gjc2, Gpr37l1, Gsx2, Hdac1,
Hdac1l, Hdac2, Hes1, Hes5, Hmga2, Id2, Id4, Idh2, Igf1, Iglon5, Il1b, Il33, Il34, Il6, Il6st, Kdm4a, Ldlr, Lif, Lin28a, Lingo1, Lrp2, Lta, Lyn, Mag, Mbd1,
Mdk, Mecp2, Mfn2, Mir125b1, Mir125b2, Mir146a, Mir182, Mir219-2, Mir219a1, Mir221, Mir222, Mir23a, Mtor, Myb, Myc, Mycn, Myrf, Negr1, Nf1, Nkx2-2, Nkx6-1, Nkx6-2, Nog, Notch1, Nr1d1,
Nr2e1, Nrg1, Ntf3, Ntm, Ntrk3, Olig2, Opcml, Pitx3, Plag1, Pparg, Ppp1cc, Prkch, Prkci, Prmt5, Prpf19, Ptk2, Ptn, Ptpra, Ptprz1, Qki, Rela, Rheb, Rnf10, Rnf112, Rtn4,
Runx2, Serpine2, Shh, Sirt2, Ski, Slc7a5, Sox10, Sox11, Sox8, Spint1, Synj1, Tenm4, Tf, Tgfb1, Tlr2, Tmem98, Tnf, Tnfrsf1b, Tp73, Trem2, Tspo, Ttbk1, Ufl1, Vim, Zfp365,
Zfp488

GO term: regulation of gliogenesis
Any process that modulates the frequency, rate or extent of gliogenesis, the formation of mature glia.
Identifier: GO:0014013
Parent terms: is a regulation of neurogenesis
Regulates: regulates gliogenesis
Child terms with annotated genes: negative regulation of gliogenesis (63); positive regulation of gliogenesis (98)
